Mgl_8, allen brain
Homo sapiens, Human Reference Atlas ASCT+B tables

Located in: brain
Organ: allen brain
References: Siletti, Kimberly et al. 2022. "Transcriptomic diversity of cell types across the adult human brain." bioRxiv. https://doi.org/10.1101/2022.10.12.511898; https://doi.org/10.1101/2022.10.12.511898

Gene markers (3):
LNCAROD CCDC26 CX3CR1
